Set: PMC5356583-oncotarget-07-68688-s004.csv--ERG Signature Genes ERG
Species: Homo sapiens
Database: Enrichr library Rummagene transcription factors
Study: PMC5356583
Set type: gene sets mined from supplementary tables of open-access papers
Resource: https://rummagene.com/

Genes (87):
- AADAC (arylacetamide deacetylase)
- ABCC8 (ATP binding cassette subfamily C member 8)
- ADH5 (alcohol dehydrogenase 5 (class III), chi polypeptide)
- AGER (advanced glycosylation end-product specific receptor)
- ALDH18A1 (aldehyde dehydrogenase 18 family member A1)
- ALOX15B (arachidonate 15-lipoxygenase type B)
- AMELX (amelogenin X-linked)
- AMELY (amelogenin Y-linked)
- AMPD3 (adenosine monophosphate deaminase 3)
- AQP2 (aquaporin 2)
- ARHGAP29 (Rho GTPase activating protein 29)
- ARHGDIB (Rho GDP dissociation inhibitor beta)
- ASAP2 (ArfGAP with SH3 domain, ankyrin repeat and PH domain 2)
- BAG5 (BAG cochaperone 5)
- BMPR1B (bone morphogenetic protein receptor type 1B)
- CACNA1D (calcium voltage-gated channel subunit alpha1 D)
- CADPS (calcium dependent secretion activator)
- CCR1 (C-C motif chemokine receptor 1)
- CDK14 (cyclin dependent kinase 14)
- COL9A2 (collagen type IX alpha 2 chain)
- CPSF6 (cleavage and polyadenylation specific factor 6)
- CRISP3 (cysteine rich secretory protein 3)
- CSDC2 (cold shock domain containing C2)
- DBN1 (drebrin 1)
- ECE1 (endothelin converting enzyme 1)
- EIF4G3 (eukaryotic translation initiation factor 4 gamma 3)
- EIF5 (eukaryotic translation initiation factor 5)
- ERG (ETS transcription factor ERG)
- FOXF2 (forkhead box F2)
- GHR (growth hormone receptor)
- GP1BB (glycoprotein Ib platelet subunit beta)
- GRK1 (G protein-coupled receptor kinase 1)
- HDAC1 (histone deacetylase 1)
- HPS1 (HPS1 biogenesis of lysosomal organelles complex 3 subunit 1)
- ITGAD (integrin subunit alpha D)
- KCNN2 (potassium calcium-activated channel subfamily N member 2)
- KHDRBS3 (KH RNA binding domain containing, signal transduction associated 3)
- KLC1 (kinesin light chain 1)
- KLHL21 (kelch like family member 21)
- LRP1 (LDL receptor related protein 1)
- MAP2K5 (mitogen-activated protein kinase kinase 5)
- MAP3K5 (mitogen-activated protein kinase kinase kinase 5)
- MAP7 (microtubule associated protein 7)
- MLXIP (MLX interacting protein)
- MPPED2 (metallophosphoesterase domain containing 2)
- MTA1 (metastasis associated 1)
- MYO6 (myosin VI)
- NCOA1 (nuclear receptor coactivator 1)
- NDUFS5 (NADH:ubiquinone oxidoreductase subunit S5)
- NEUROD1 (neuronal differentiation 1)
- OCLN (occludin)
- PCDHGB7 (protocadherin gamma subfamily B, 7)
- PDE9A (phosphodiesterase 9A)
- PEX10 (peroxisomal biogenesis factor 10)
- PGD (phosphogluconate dehydrogenase)
- PLA2G7 (phospholipase A2 group VII)
- PNLIPRP2 (pancreatic lipase related protein 2 (gene/pseudogene))
- PRKAR1B (protein kinase cAMP-dependent type I regulatory subunit beta)
- PROM1 (prominin 1)
- PSMD13 (proteasome 26S subunit, non-ATPase 13)
- PTK7 (protein tyrosine kinase 7 (inactive))
- PTPRK (protein tyrosine phosphatase receptor type K)
- RAB27A (RAB27A, member RAS oncogene family)
- RAB30 (RAB30, member RAS oncogene family)
- RFX1 (regulatory factor X1)
- RGS10 (regulator of G protein signaling 10)
- RGS7 (regulator of G protein signaling 7)
- RPP38 (ribonuclease P/MRP subunit p38)
- SAFB (scaffold attachment factor B)
- SH3YL1 (SH3 and SYLF domain containing 1)
- SIPA1L1 (signal induced proliferation associated 1 like 1)
- SMARCD1 (SWI/SNF related BAF chromatin remodeling complex subunit D1)
- SNRPB2 (small nuclear ribonucleoprotein polypeptide B2)
- SUSD6 (sushi domain containing 6)
- TBP (TATA-box binding protein)
- TFDP1 (transcription factor Dp-1)
- TFDP3 (transcription factor Dp family member 3)
- THUMPD1 (THUMP domain 1 NAT10 acetyltransferase adaptor)
- TLE1 (TLE family member 1, transcriptional corepressor)
- TPP2 (tripeptidyl peptidase 2)
- TRO (trophinin)
- TWIST1 (twist family bHLH transcription factor 1)
- UBE2G1 (ubiquitin conjugating enzyme E2 G1)
- UGDH (UDP-glucose 6-dehydrogenase)
- XRCC5 (X-ray repair cross complementing 5)
- ZMYND8 (zinc finger MYND-type containing 8)
- ZNF3 (zinc finger protein 3)
